cleft palate-lateral synechia syndrome
Danio rerio, Alliance of Genome Resources disease annotations

A physical disorder that is characterized by fusion of maxilla and mandible.

Identifier: DOID:0080313
Synonyms: CPLS Syndrome; syngnathia
Parent terms: is a physical disorder; is a syndrome; is a Jaw Abnormalities; is a Mouth Abnormalities
Evidence codes: IEA electronic annotation

Associated genes (1):
- bmp4 (bone morphogenetic protein 4): implicated via orthology, IEA based on Bmp4 (Mmu)
